# SENP3

Organism: Homo sapiens
Source: miEAA, miRTarBase mature

microRNAs (25):
hsa-miR-1256 hsa-miR-1277-5p hsa-miR-140-3p hsa-miR-18a-3p hsa-miR-190a-3p hsa-miR-1972 hsa-miR-296-3p hsa-miR-30c-5p hsa-miR-3163 hsa-miR-320a-3p hsa-miR-3605-5p hsa-miR-410-3p hsa-miR-4709-3p hsa-miR-4717-5p hsa-miR-4729 hsa-miR-5002-3p hsa-miR-500b-3p hsa-miR-5011-5p hsa-miR-548az-5p hsa-miR-548n hsa-miR-548t-5p hsa-miR-561-3p hsa-miR-6083 hsa-miR-6744-5p hsa-miR-6894-5p
